mmu-miR-215-5p
Mus musculus, RegNetwork

Targets (211):
4930503E14Rik Abcc3 Acvr2a Adam22 Adgrg6 Adgrl3 Akap10 Alcam Anapc5 Ank1 Ankrd44 Apln Arfgef1 Arhgap36 Arhgap6 Armh3 Atf1 Atg4a Aurka B3glct B4galt2 BC049635 Bdp1 Bhlhe22 Blcap
Bmx C77370 Capn13 Cbl Ccn3 Ccnt2 Cdc6 Ceacam20 Chd6 Cnga4 Col5a1 Cpne3 Ctcf Ctnnbip1 D16Ertd472e Dancr Dbt Dcc Ddit4l Ddx3x Dele1 Dhx58 Diaph1 Dmrt1 Dnajc18
Dolpp1 Dyrk1a Dyrk3 Edc4 Elf4 Enc1 Ereg F3 Fam229b Fam243 Fastkd2 Fbxo9 Fli1 Fndc3b Frmd4b Fshr Fyttd1 Gabrb2 Gas2 Git2 Gmeb1 Gng4 Gphn Gpr22 Grhl1
H3f3b Hoxa1 Hsp90b1 Hspa4 Igdcc3 Igf2 Il21 Il36b Ilrun Ing1 Ing4 Kcna4 Kcne3 Klf9 Klhl42 Kpna6 Krt76 Large1 Larp4 Lbp Lpar3 Lpar4 Lrrc57 Lrrfip1 Ltn1
Mageb18 Mecp2 Mef2a Mier3 Mrtfb Ms4a4b Msn Mtmr4 Mtus2 Myo5a Myo9a Ndufc2 Nipbl Nlrp4f Nopchap1 Nr6a1 Nts Olig3 Onecut2 Ophn1 Orc2 Otor Pabpc4 Pcdh12 Pcdh19
Pcf11 Pip4k2b Pitpnb Pkp4 Plp1 Plpp7 Pmaip1 Pomp Ppp1ca Ppp1r1c Ppp2r1a Ppwd1 Praf2 Prkacb Prkar1a Ptprg Rab2a Rabgap1 Ralgapa2 Rb1 Rbak Rictor Rnase9 Rnf20 Rrm1
Rrp8 Rspo2 Runx1 Runx1t1 Ryr3 Sack1g Samd4 Scn8a Sel1l3 Sema4d Senp2 Sh3rf3 Shq1 Slc1a1 Slc30a9 Slc31a2 Slc35f3 Slc5a3 Slc6a5 Slc71a2 Slc72a1 Snx16 Sp8 Spaca1 Spdl1
Sphkap Spink6 Srsf6 Stk16 Stk3 Stxbp5 Taok1 Tcf7 Tesk1 Tex55 Tll1 Tmed7 Tmem134 Tmem167 Tmem216 Tmem219 Tmem230 Tox Trip4 Trpm3 Trps1 Ttc14 Ttpal Ubr5 Wdr44
Wnk1 Wnt3 Yipf3 Zbtb18 Zbtb34 Zc3h15 Zdhhc16 Zeb2 Zfhx3 Zkscan1 Zswim3
